Organism: Mus musculus
Source: Mouse Genome Informatics, Mammalian Phenotype annotations of single-gene genotypes

Genes whose perturbation gives this phenotype (10):
- Bmp4 (bone morphogenetic protein 4): Bmp4<tm1Blh>/Bmp4<+> PMID:20233579
- Chd7 (chromodomain helicase DNA binding protein 7): Chd7<Whi>/Chd7<+> PMID:15916118; Chd7<Gt(S20-7E1)Sor>/Chd7<+> PMID:17334657; Chd7<Gt(S20-7E1)Sor>/Chd7<+> PMID:17701983; 1 more
- Crsl: Crsl/Crsl<+> PMID:15916118
- Dlx5 (distal-less homeobox 5): Dlx5<tm1Jlr>/Dlx5<tm1Jlr> PMID:10433912; Dlx5<tm1Levi>/Dlx5<tm1Levi> PMID:10433909; Dlx5<tm1Levi>/Dlx5<tm1Levi> PMID:12142028
- Eya1 (EYA transcriptional coactivator and phosphatase 1): Eya1<bor>/Eya1<bor> PMID:10072433
- Fgf10 (fibroblast growth factor 10): Fgf10<tm1Wss>/Fgf10<tm1Wss> PMID:12761848
- Lrig3 (leucine-rich repeats and immunoglobulin-like domains 3): Lrig3<Gt(LST016)Byg>/Lrig3<Gt(LST016)Byg> PMID:19004851
- Pv (pivoter): Pv/Pv<+>
- Wt (waltzer-type): Wt/Wt<+> PMID:13834122
- Zeb1 (zinc finger E-box binding homeobox 1): Zeb1<Tw>/Zeb1<+> PMID:13539273

Phenotype: decreased lateral semicircular canal size
small size of the lateral long bony tube of the labyrinth that is involved in the sense of balance
Identifier: MP:0003162
Synonyms: decreased size of lateral semicircular canal; reduced size of lateral semicircular canal
Parent terms: is a abnormal lateral semicircular canal morphology
